Organism: Homo sapiens
Source: Harmonizome dataset GO Molecular Function Annotations 2025
Set type: molecular function
Association: gene-molecular function associations from curated gene annotations
Measurement: association by literature curation

Genes (11):
AREG, ESR1, ESR2, ESRRA, ESRRB, ESRRG, NR3C1, NR3C2, NR6A1, PGR, TRIM24

Set: estrogen response element binding
Interacting selectively and non-covalently with the estrogen response element (ERE), a conserved sequence found in the promoters of genes whose expression is regulated in response to estrogen. (Gene Ontology, GO_0034056)
Link: http://amigo.geneontology.org/amigo/term/GO:0034056
